# cysteine-tRNA ligase activity

Organism: Homo sapiens
Source: Gene Ontology annotations
Aspect: molecular function
Evidence codes: EXP inferred from experiment; IBA biological aspect of ancestor; IDA direct assay; IEA electronic annotation; IMP mutant phenotype

Catalysis of the reaction: ATP + L-cysteine + tRNA(Cys) = AMP + diphosphate + L-cysteinyl-tRNA(Cys).

Genes annotated directly (2):
- CARS2 (cysteinyl-tRNA synthetase 2, mitochondrial): enables, IMP PMID:29079736; IEA; IBA
- CARS1 (cysteinyl-tRNA synthetase 1): enables, IDA PMID:10908348; EXP PMID:11347887; IDA PMID:11347887; IDA PMID:17303165; 3 more

Identifier: GO:0004817
Synonyms: cysteinyl-tRNA synthetase activity
Parent terms: is a aminoacyl-tRNA ligase activity
